Organism: Homo sapiens
Source: Harmonizome
SNP-phenotype associations curated by ClinVar users from various sources

FGFR2 (Cutis Gyrata syndrome of Beare and Stevenson)
POLG (Sensory ataxic neuropathy, dysarthria, and ophthalmoparesis)
SARS2 (Hyperuricemia, pulmonary hypertension, renal failure, and alkalosis)
PANK2 (Hypoprebetalipoproteinemia, acanthocytosis, retinitis pigmentosa, and pallidal degeneration)
GJA8 (Cataract 1)
FLNA (X-linked periventricular heterotopia)
FGF9 (Multiple synostoses syndrome 3)
MAT1A (Methionine adenosyltransferase deficiency, autosomal dominant)
IL7R, PTPRC (Severe combined immunodeficiency, autosomal recessive, T cell-negative, B cell-positive, NK cell-positive)
KCNE3 (Brugada syndrome 6)
RFX5 (Bare lymphocyte syndrome type 2, complementation group E)
RNASEH2C (Aicardi Goutieres syndrome 3)
CEP41 (Joubert syndrome 12/15, digenic)
ACAD9 (Acyl-CoA dehydrogenase family, member 9, deficiency of)
JAG1 (Alagille syndrome 1)
WHRN (Usher syndrome, type 2D)
NAA10 (N-terminal acetyltransferase deficiency; An X-linked disease resulting from a deficiency in N-terminal acetyltransferase, characterized by postnatal growth failure with severe delays and dysmorphic features in boys. (Human Disease Ontology, DOID_0050781))
ITGB3 (Platelet-type bleeding disorder 16)
NPC1 (NIEMANN-PICK DISEASE, TYPE C1, ADULT FORM)
PKP2 (Arrhythmogenic right ventricular cardiomyopathy, type 9)
TRPV4 (Spondylometaphyseal dysplasia, Kozlowski type)
SLC30A10 (Hypermanganesemia with dystonia, polycythemia and cirrhosis)
KAT6B (Young Simpson syndrome)
NR5A1 (Premature ovarian failure 7)
KCNT1, SPAG1 (Epilepsy, nocturnal frontal lobe, 5)
SERPING1 (Hereditary angioedema type 1; Hereditary angioedema type 1 (HAE 1) is a form of hereditary angioedema (see this term) characterized by acute edema in subcutaneous tissues, viscera and/or the upper airway. (Orphanet Rare Disease Ontology, Orphanet_100050))
ANO10 (Spinocerebellar ataxia, autosomal recessive 10)
KCNK9 (Birk Barel mental retardation dysmorphism syndrome; OMIM mapping confirmed by DO. [SN]. (Human Disease Ontology, DOID_0050675))
HYAL1 (Deficiency of hyaluronoglucosaminidase)
EP300 (Rubinstein-Taybi syndrome 2)

Collection: ClinVar Gene-Phenotype Associations
